Organism: Danio rerio
Source: Gene Ontology annotations
Aspect: biological process
Evidence codes: IMP mutant phenotype

Genes annotated directly (1):
- paqr9 (progestin and adipoQ receptor family member 9): acts upstream of or within, IMP PMID:39643858

GO term: egg chorion assembly
Construction of the chorion portion of the egg, which is a protective, noncellular membrane that surrounds the eggs of various animals including insects and fish.
Identifier: GO:0007306
Parent terms: is a developmental process involved in reproduction; is a cellular component assembly involved in morphogenesis; is a cellular process involved in reproduction in multicellular organism; is a external encapsulating structure organization
